# plus-end kinesin complex

Organism: Danio rerio
Source: Gene Ontology annotations
Aspect: cellular component
Evidence codes: ISS sequence or structural similarity

Any complex that includes a dimer of molecules from the kinesin superfamily and any associated proteins, and moves towards the plus end of a microtubule.

Genes annotated directly (1):
- borcs5 (BLOC-1 related complex subunit 5): colocalizes with, ISS

Identifier: GO:0005873
Parent terms: is a kinesin complex
